Transcription factor: KLF4 (KLF transcription factor 4)
Species: Homo sapiens
Database: TFLink, small-scale evidence

Targets (44):
- HDC (histidine decarboxylase): inferred by curator [TRRUST]; PMID 17827213, 29087512, 14670968
- RARA (retinoic acid receptor alpha): chromatin immunoprecipitation assay, inferred by curator [GTRD, ReMap, TRRUST]; PMID 19531492, 29087512, 29126285, 27924024
- BDKRB2 (bradykinin receptor B2): chromatin immunoprecipitation assay, inferred by curator [GTRD, ReMap, TRRUST]; PMID 15632413, 29087512, 29126285, 27924024
- HBA2 (hemoglobin subunit alpha 2): inferred by curator [TRRUST]; PMID 20331458, 29087512
- CDH5 (cadherin 5): chromatin immunoprecipitation assay, inferred by curator [GTRD, TRRUST]; PMID 29087512, 20724706, 27924024
- CDX2 (caudal type homeobox 2): inferred by curator [TRRUST]; PMID 23202735, 11521200, 29087512
- CCND1 (cyclin D1): chromatin immunoprecipitation assay, electrophoretic mobility shift assay, inferred by curator [GTRD, HTRI, ReMap, TRRUST]; PMID 29126285, 21224073, 10908361, 27924024, 21132436, 19737957 and 2 more
- KRT19 (keratin 19): chromatin immunoprecipitation assay, inferred by curator [GTRD, ReMap, TRRUST]; PMID 29126285, 29087512, 10859317, 27924024
- HSPA8 (heat shock protein family A (Hsp70) member 8): chromatin immunoprecipitation assay, inferred by curator [GTRD, ReMap, TRRUST]; PMID 29087512, 18379898, 29126285, 27924024
- MMP2 (matrix metallopeptidase 2): chromatin immunoprecipitation assay, inferred by curator [GTRD, TRRUST]; PMID 22407433, 29087512, 27924024
- TP53 (tumor protein p53): chromatin immunoprecipitation assay, inferred by curator [GTRD, ReMap, TRRUST]; PMID 29126285, 17308127, 27924024, 21132436, 29087512, 18511453
- CD14 (CD14 molecule): inferred by curator [TRRUST]; PMID 29087512, 17762869
- ZNF750 (zinc finger protein 750): chromatin immunoprecipitation assay, inferred by curator [GTRD, TRRUST]; PMID 25228645, 29087512, 27924024
- HBA1 (hemoglobin subunit alpha 1): inferred by curator [TRRUST]; PMID 20331458, 29087512
- FZR1 (fizzy and cell division cycle 20 related 1): chromatin immunoprecipitation assay, inferred by curator [GTRD, ReMap, TRRUST]; PMID 29126285, 23376074, 22407433, 27924024, 29087512
- CDKN1B (cyclin dependent kinase inhibitor 1B): chromatin immunoprecipitation assay, inferred by curator [GTRD, ReMap, TRRUST]; PMID 22170594, 29087512, 29126285, 27924024
- BIRC5 (baculoviral IAP repeat containing 5): chromatin immunoprecipitation assay, electrophoretic mobility shift assay, inferred by curator [GTRD, HTRI, ReMap, TRRUST]; PMID 29126285, 19361279, 27924024, 29087512, 22900683
- TAGLN (transgelin): chromatin immunoprecipitation assay, inferred by curator [GTRD, ReMap, TRRUST]; PMID 29087512, 29126285, 27924024, 19486889
- VEGFA (vascular endothelial growth factor A): chromatin immunoprecipitation assay, inferred by curator [GTRD, ReMap, TRRUST]; PMID 29087512, 29126285, 27924024, 23926105
- CCNB1 (cyclin B1): chromatin immunoprecipitation assay, inferred by curator [GTRD, ReMap, TRRUST]; PMID 14627709, 29087512, 29126285, 27924024
- CYP1A1 (cytochrome P450 family 1 subfamily A member 1): chromatin immunoprecipitation assay, inferred by curator [GTRD, ReMap, TRRUST]; PMID 29087512, 9651398, 29126285, 27924024
- SP1 (Sp1 transcription factor): chromatin immunoprecipitation assay, inferred by curator [FANTOM4_via_DoRothEA, GTRD, ReMap]; PMID 29126285, 17085651, 20211142, 27924024, 15051827
- IVL (involucrin): chromatin immunoprecipitation assay, inferred by curator [GTRD, ReMap, TRRUST]; PMID 27924024, 29087512, 29126285, 23599428
- GPA33 (glycoprotein A33): chromatin immunoprecipitation assay, inferred by curator [GTRD, HTRI, TRRUST]; PMID 19551868, 22900683, 29087512, 27924024
- PFKP (phosphofructokinase, platelet): chromatin immunoprecipitation assay, inferred by curator [GTRD, ReMap, TRRUST]; PMID 21586797, 29087512, 29126285, 27924024
- LAMA3 (laminin subunit alpha 3): chromatin immunoprecipitation assay, inferred by curator [GTRD, ReMap, TRRUST]; PMID 11551969, 29087512, 29126285, 27924024
- THBD (thrombomodulin): chromatin immunoprecipitation assay, inferred by curator [GTRD, ReMap, TRRUST]; PMID 29087512, 29126285, 27924024, 19661484
- IL6 (interleukin 6): chromatin immunoprecipitation assay, inferred by curator [GTRD, TRRUST]; PMID 29087512, 23846700, 27924024
- CDKN1C (cyclin dependent kinase inhibitor 1C): chromatin immunoprecipitation assay, inferred by curator [GTRD, TRRUST]; PMID 19544095, 29087512, 27924024
- LXN (latexin): chromatin immunoprecipitation assay, inferred by curator [GTRD, ReMap, TRRUST]; PMID 29087512, 29126285, 27924024, 23364479
- NANOG (Nanog homeobox): chromatin immunoprecipitation assay, inferred by curator [GTRD, TFactS_via_DoRothea, TRRUST]; PMID 22761861, 29087512, 27924024, 19522013
- LAMA1 (laminin subunit alpha 1): chromatin immunoprecipitation assay, inferred by curator [GTRD, TRRUST]; PMID 17141338, 29087512, 27924024
- GDF15 (growth differentiation factor 15): chromatin immunoprecipitation assay, inferred by curator [GTRD, ReMap, TRRUST]; PMID 29126285, 22750490, 27924024, 20385121, 29087512
- IL1B (interleukin 1 beta): chromatin immunoprecipitation assay, inferred by curator [GTRD, TRRUST]; PMID 22449968, 29087512, 27924024
- ODC1 (ornithine decarboxylase 1): chromatin immunoprecipitation assay, inferred by curator [GTRD, ReMap, TRRUST]; PMID 12297499, 29087512, 29126285, 27924024
- CDH1 (cadherin 1): chromatin immunoprecipitation assay, inferred by curator [GTRD, ReMap, TRRUST]; PMID 29126285, 23376074, 22407433, 27924024, 29087512
- CDKN1A (cyclin dependent kinase inhibitor 1A): chromatin immunoprecipitation assay, electrophoretic mobility shift assay, inferred by curator [GTRD, HTRI, TRRUST]; PMID 18645021, 21652709, 21224073, 22750490, 27924024, 21132436 and 3 more
- IFITM3 (interferon induced transmembrane protein 3): chromatin immunoprecipitation assay, inferred by curator [GTRD, TRRUST]; PMID 21531817, 29087512, 27924024
- ALPI (alkaline phosphatase, intestinal): chromatin immunoprecipitation assay, inferred by curator [GTRD, TRRUST]; PMID 29087512, 27924024, 12919939
- ATF3 (activating transcription factor 3): chromatin immunoprecipitation assay, inferred by curator [GTRD, TRRUST]; PMID 29087512, 27924024, 21205742
- HECA (HECA ribonucleoprotein granule regulator): chromatin immunoprecipitation assay, inferred by curator [GTRD, ReMap, TRRUST]; PMID 17827213, 29126285, 14670968, 27924024, 29087512
- SOD1 (superoxide dismutase 1): chromatin immunoprecipitation assay, inferred by curator [GTRD, ReMap, TRRUST]; PMID 23370975, 29087512, 29126285, 27924024
- HBA1;HBA2: chromatin immunoprecipitation assay, inferred by curator [GTRD, TRRUST]; PMID 20331458, 29087512, 27924024
- VDR (vitamin D receptor): chromatin immunoprecipitation assay, inferred by curator [GTRD, ReMap, TRRUST]; PMID 29087512, 22677193, 29126285, 27924024
